Organism: Rattus norvegicus
Source: miEAA, MirGeneDB node family precursor

microRNAs (5):
- rno-mir-129-1
- rno-mir-129-2
- rno-mir-135a
- rno-mir-135b
- rno-mir-217

microRNA set: Chordata
